Mumps virus strain Matsuyama: curated Gene Ontology annotations
Source: UniProt-GOA
Evidence codes: ISS sequence or structural similarity

host cell plasma membrane (cellular component, GO:0020002)
- SH (Small hydrophobic protein): located in, ISS

virion membrane (cellular component, GO:0055036)
- SH: located in, ISS
